Gene list: PMC4512107 F2
Species: Homo sapiens
Database: Enrichr library PFOCR Pathways 2023
Study: PMC4512107
Set type: genes read from a pathway figure of a published paper
Resource: https://pfocr.wikipathways.org/

Genes (11):
- EBP (EBP cholestenol delta-isomerase)
- FAS (Fas cell surface death receptor)
- RHEB (Ras homolog, mTORC1 binding)
- MYC (MYC proto-oncogene, bHLH transcription factor)
- TSC2 (TSC complex subunit 2)
- TSC1 (TSC complex subunit 1)
- LDHA (lactate dehydrogenase A)
- MTOR (mechanistic target of rapamycin kinase)
- PDK1 (pyruvate dehydrogenase kinase 1)
- RICTOR (RPTOR independent companion of MTOR complex 2)
- HK1 (hexokinase 1)
